Human rhinovirus A75 1D (VP1)
Homo sapiens, Enrichr library Virus-Host PPI P-HIPSTer 2020

Set type: human proteins that interact, or are predicted to interact, with a virus or viral protein
Resource: http://phipster.org/

Genes (27):
- ATM (ATM serine/threonine kinase)
- BAG3 (BAG cochaperone 3)
- BRCA1 (BRCA1 DNA repair associated)
- CD8A (CD8 subunit alpha)
- CSNK2A1 (casein kinase 2 alpha 1)
- EP300 (EP300 lysine acetyltransferase)
- EZR (ezrin)
- FN1 (fibronectin 1)
- GRB2 (growth factor receptor bound protein 2)
- ICAM1 (intercellular adhesion molecule 1)
- NPM1 (nucleophosmin 1)
- PFAS (phosphoribosylformylglycinamidine synthase)
- SFN (stratifin)
- SRC (SRC proto-oncogene, non-receptor tyrosine kinase)
- SRPK2 (SRSF protein kinase 2)
- STAT1 (signal transducer and activator of transcription 1)
- STAT3 (signal transducer and activator of transcription 3)
- SUMO2 (small ubiquitin like modifier 2)
- UBC (ubiquitin C)
- VARS1 (valyl-tRNA synthetase 1)
- VCAM1 (vascular cell adhesion molecule 1)
- YWHAB (tyrosine 3-monooxygenase/tryptophan 5-monooxygenase activation protein beta)
- YWHAE (tyrosine 3-monooxygenase/tryptophan 5-monooxygenase activation protein epsilon)
- YWHAG (tyrosine 3-monooxygenase/tryptophan 5-monooxygenase activation protein gamma)
- YWHAH (tyrosine 3-monooxygenase/tryptophan 5-monooxygenase activation protein eta)
- YWHAQ (tyrosine 3-monooxygenase/tryptophan 5-monooxygenase activation protein theta)
- YWHAZ (tyrosine 3-monooxygenase/tryptophan 5-monooxygenase activation protein zeta)
